Organism: Homo sapiens
Source: Harmonizome dataset GeneRIF Biological Term Annotations
Set type: biological term
Association: gene-biological term associations from literature-supported statements describing functions of genes
Measurement: association by literature curation

Genes (9):
- POLK (DNA polymerase kappa)
- TRAF1 (TNF receptor associated factor 1)
- WT1 (WT1 transcription factor)
- TRAF2 (TNF receptor associated factor 2)
- BIRC3 (baculoviral IAP repeat containing 3)
- NFKB1 (nuclear factor kappa B subunit 1)
- MALT1 (MALT1 paracaspase)
- GSTT1 (glutathione S-transferase theta 1)
- TRPC3 (transient receptor potential cation channel subfamily C member 3)

Set: t11
